Glycogen phosphorylase (PYG)
Therapeutic Target Database, patented-recorded target

Gene: PYGL; PYGM; PYGB
Synonyms: Glycogen phosphorylase
Class: Glycosyltransferases
Function: Phosphorylase is an important allosteric enzyme in carbohydrate metabolism. Enzymes from different sources differ in their regulatory mechanisms and in their natural substrates. However, all known phosphorylases share catalytic and structural properties.

Drugs by highest clinical status
Patented: PMID26666989-Compound-Figure9middle03 (inhibitor); PMID26666989-Compound-Figure9middle11 (inhibitor); PMID26666989-Compound-Figure9middle04 (inhibitor); PMID26666989-Compound-Figure9middle10 (inhibitor); PMID26666989-Compound-Figure9bottomright (inhibitor); PMID26666989-Compound-Figure11topright (inhibitor); PMID26666989-Compound-Figure9middle05 (inhibitor); PMID26666989-Compound-Figure9middle12 (inhibitor); PMID26666989-Compound-Figure12bottomright (inhibitor); PMID26666989-Compound-Figure9middle08 (inhibitor); PMID26666989-Compound-Figure12topmiddile (inhibitor); PMID26666989-Compound-Figure9middle07 (inhibitor); PMID26666989-Compound-Figure12bottommiddle01 (inhibitor); PMID26666989-Compound-Figure9left01 (inhibitor); PMID26666989-Compound-Figure9topright01 (inhibitor); PMID26666989-Compound-Figure9middle13 (inhibitor); PMID26666989-Compound-Figure9middle02 (inhibitor); PMID26666989-Compound-Figure12left (inhibitor); PMID26666989-Compound-Figure11Ala down (inhibitor); PMID26666989-Compound-Figure9middle06 (inhibitor); PMID26666989-Compound-Figure11Ala up (inhibitor); PMID26666989-Compound-Figure9left02 (inhibitor); PMID26666989-Compound-Figure9toprightR02 (inhibitor); PMID26666989-Compound-Figure12bottommiddle02 (inhibitor); PMID26666989-Compound-Figure9middle01 (inhibitor)
